Organism: Homo sapiens
Source: KEA3, PTMsigDB library
Content: substrates from PTMsigDB

Substrates (8):
BAK1, BCAR1, FGFR1, MET, PAK1, PTK2, RUFY1, TNK2

Kinase: BMX (BMX non-receptor tyrosine kinase)
